Therapeutic Target Database, successful target

Drugs by highest clinical status
Approved: Estrone (agonist); Conjugated estrogens b (modulator); Raloxifene (modulator); Ospemifene (modulator); Estropipate (modulator); Quinestrol (modulator); Toremifene (modulator); Ethinyl Estradiol (agonist); Tamoxifen (antagonist); Elacestrant (modulator); Estradiol Valerate (modulator); Estradiol (agonist); Danazol (antagonist); Dienestrol (agonist); Conjugated estrogens a (modulator); Promestriene (modulator); Clomifene (modulator); Clomiphene Citrate (modulator); Mestranol (agonist); Fulvestrant (antagonist); Fosfestrol (modulator); Bazedoxifene (modulator); Gestrinone (modulator); Cenestin (agonist); Esterified estrogens (modulator); Premarin/Trimegestone (modulator); Estradiol Acetate (modulator); Estradiol Cypionate (modulator); Nomegestrol acetate (modulator); Levormeloxifene (modulator); Cyclofenil (modulator); Diethylstilbestrol (agonist); Estriol (agonist); Mitotane (binder); ARZOXIFENE (inhibitor); Lasofoxifene (modulator); Estrogen (agonist)
Phase 3: Synthetic conjugated estrogen (modulator); Trimegestone/ethinyl estradiol (modulator); TZTX-001 (modulator); Acolbifene (modulator); NE3107; Giredestrant; Imlunestrant; NPC-01 (modulator); Premarin/Pravachol (modulator)
Phase 2: ARN-810 (modulator); SR 16234 (modulator); Afimoxifene (modulator); GTx-758 (modulator); ICARITIN (modulator); Estetrol (modulator); Endoxifen (modulator); AZD9833
Phase 1/2: H3B-6545 (antagonist); ZN-c5; OP-1250
Phase 1: CC-8490 (modulator); CHF-4227 (modulator); ATD transdermal gel (inhibitor); D-0502; TTC-352 (agonist); AZD9496 (antagonist); G1T-48; LY3484356; AC0682; SCO-120; TTC-352
Withdrawn from market: Chlorotrianisene (binder); HEXESTROL (inhibitor); BITHIONOL (inhibitor)
Discontinued in Phase 3: IoGen (modulator); Miproxifene (modulator); Idoxifene (modulator); EM-800 (antagonist)
Discontinued in Phase 2: NP-50301 (modulator); SR-90067 (agonist); Panomifene (modulator); SERM-3339 (modulator); Droloxifene (modulator); ERA-923 (inhibitor)
Discontinued in Phase 1: HRT (agonist); MX-4509 (inhibitor); HE2100 (inhibitor)
Preclinical: BN-AO-014 (modulator); BN-OD-026 (modulator); BN-DF-037 (modulator); BN-AA-003-NY (modulator); BN-CB-045 (modulator); BN-GU-005-DHP (modulator)
Terminated: Tamoxifen methyl iodide (inhibitor); Zindoxifene (modulator); ICI-164384 (inhibitor); ZK-119010 (inhibitor); LY-117018 (inhibitor)
Investigative: JNJ-17148066 (inhibitor); N-benzyl-4-hydroxy-N-phenylbenzenesulfonamide (inhibitor); 2-AMINO-1-METHYL-6-PHENYLIMIDAZO[4,5-B]PYRIDINE (inhibitor); SNG-8006 (antagonist); N-cyclohexyl-4-hydroxy-N-phenylbenzenesulfonamide (inhibitor); 3-CHLORO-2-(4-HYDROXYPHENYL)-2H-INDAZOL-5-OL (inhibitor); 2,4-diisobutylamino-6-isopentylpyrimidine (inhibitor); JNJ-26529152 (inhibitor); SNG-8033 (inhibitor); 2,4-Dibenzylamino-6-isopentylpyrimidine (inhibitor); SNG-8023; LTERHKILHRLLQEGSPSD (inhibitor); GW7604 (antagonist); 4-benzyl-2,6-diisobutylamino-pyrimidine (inhibitor); 7-Cyclopentyloxy-3-(4-hydroxyphenyl)chromen-4-one (inhibitor); N,N,N-Triisobutyl-pyrimidine-2,4,6-triamine (inhibitor); Carboron Cluster with phenol (inhibitor); 4-[1-(4-hydroxyphenyl)-2-phenylvinyl]phenol (inhibitor); MPrP (inhibitor); Tamoxifen isopropyl bromide (inhibitor); 17-METHYL-17-ALPHA-DIHYDROEQUILENIN (inhibitor); 4-hydroxy-N-neopentyl-N-phenylbenzenesulfonamide (inhibitor); SNG-163 (inhibitor); GSK-5182 (inhibitor); N-ethyl-4-hydroxy-N-phenylbenzenesulfonamide (inhibitor); JNJ-19398990 (inhibitor); 4-(1-benzyl-7-chloro-1H-indazol-3-yl)phenol (inhibitor); 3-ETHYL-2-(4-HYDROXYPHENYL)-2H-INDAZOL-5-OL (inhibitor); N-allyl-4-hydroxy-N-phenylbenzenesulfonamide (inhibitor); 4-(7-chloro-1-propyl-1H-indazol-3-yl)phenol (inhibitor); Tamoxifen ethyl bromide (inhibitor); 6-butyl-2,4-dipropylaminopyrimidine (inhibitor); RG6046 (modulator); STX (modulator); 4-(1-cyclopentyl-7-fluoro-1H-indazol-3-yl)phenol (inhibitor); 3-(4-Hydroxyphenyl)-7-isobutoxychromen-4-one (inhibitor); SERMs (modulator); 6-ethyl-2,4-diisobutylaminopyrimidine (inhibitor); 4-(7-chloro-1-cyclohexyl-1H-indazol-3-yl)phenol (inhibitor); Org-37663 (modulator); 4-hydroxy-N-isopropyl-N-phenylbenzenesulfonamide (inhibitor); 4-(7-methyl-1-propyl-1H-indazol-3-yl)phenol (inhibitor); 4-(6-HYDROXY-1H-INDAZOL-3-YL)BENZENE-1,3-DIOL (inhibitor); 4-[1-(4-hydroxyphenyl)-2-phenylbut-1-enyl]phenol (inhibitor); 4-hydroxy-N-phenyl-N-propylbenzenesulfonamide (inhibitor); N-butyl-4-hydroxy-N-phenylbenzenesulfonamide (inhibitor); 3-(4-Hydroxyphenyl)-7-isopropoxychromen-4-one (inhibitor); 4-[1-(4-hydroxyphenyl)-2-phenylpent-1-enyl]phenol (inhibitor); 4-(1-butyl-7-chloro-1H-indazol-3-yl)phenol (inhibitor); 4-[1-(4-hydroxyphenyl)-2-phenylprop-1-enyl]phenol (inhibitor); Tamoxifen butyl bromide (inhibitor); Estriol E3 (modulator); 4-(1,2-Diphenyl-but-1-enyl)-phenol (inhibitor); 4-(7-chloro-1-cyclopentyl-1H-indazol-3-yl)phenol (inhibitor); TSERaM (modulator); JNJ-26529126 (inhibitor); 5-hydroxy-2-phenylisoindoline-1,3-dione (inhibitor); 4-[1-(4-hydroxyphenyl)-2-phenylhex-1-enyl]phenol (inhibitor); methyl-piperidino-pyrazole (antagonist); propylpyrazoletriol (agonist)
Investigative: 4-hydroxy-N,N-diphenylbenzenesulfonamide (inhibitor); 3-[1-ethyl-2-(3-hydroxyphenyl)butyl]phenol (inhibitor); 2-(4-Hydroxy-phenyl)-quinolin-6-ol (inhibitor); Nafoxidine (inhibitor); [1,1':2',1'']Terphenyl-4'-carbaldehyde oxime (inhibitor); 2-(6-Hydroxy-naphthalen-2-yl)-benzooxazol-6-ol (inhibitor); 6-ethyl-4,7-dimethyl-6H-benzo[c]chromene-3,8-diol (inhibitor); 4-(3-phenyl-1H-indol-2-yl)phenol (inhibitor); 4-[1,2-bis(4-hydroxyphenyl)vinyl]phenol (inhibitor); 4,10-dimethyl-6H-benzo[c]chromene-3,8-diol (inhibitor); 7-Allyl-2-(4-hydroxy-phenyl)-benzooxazol-5-ol (inhibitor); 6-(4-Hydroxy-2-methyl-phenyl)-naphthalen-2-ol (inhibitor); 1-CHLORO-6-(4-HYDROXYPHENYL)-2-NAPHTHOL (inhibitor); 5-Chloro-2-(4-hydroxy-phenyl)-benzooxazol-6-ol (inhibitor); 2-(6-Hydroxy-naphthalen-1-yl)-benzooxazol-5-ol (inhibitor); 2-(3-hydroxyphenyl)-1,2'-spirobi[1H-indene]-5-ol (inhibitor); 3-chloro-4-(4-hydroxyphenyl)salicylaldoxime (inhibitor); 2-(4-HYDROXY-PHENYL)BENZOFURAN-5-OL (inhibitor); COUMESTROL (inhibitor); 4-[1,2-bis(4-hydroxyphenyl)pent-1-enyl]phenol (inhibitor); 2-(4-Hydroxy-phenyl)-7-propenyl-benzooxazol-5-ol (inhibitor); 5-Chloro-2-(4-hydroxy-phenyl)-quinolin-6-ol (inhibitor); 2-(6-Hydroxy-naphthalen-2-yl)-benzooxazol-5-ol (inhibitor); 2-(4-Hydroxy-phenyl)-7-isopropyl-benzooxazol-5-ol (inhibitor); 6-(2-Chloro-4-hydroxy-phenyl)-naphthalen-2-ol (inhibitor); DIHYDRORALOXIFENE (inhibitor); 2-(3-hydroxyphenyl)-1,2'-spirobi[1H-indene]-6-ol (inhibitor); 4-[2,2-bis(4-hydroxyphenyl)-1-methylvinyl]phenol (inhibitor); 7-Butyl-2-(4-hydroxy-phenyl)-benzooxazol-5-ol (inhibitor); 8-(2,2-dimethylpropyl)naringenin (inhibitor); 4-(6-Hydroxy-benzooxazol-2-yl)-benzene-1,3-diol (inhibitor); 2-(4-Hydroxy-phenyl)-7-methoxy-benzofuran-5-ol (inhibitor); 3-(2-Hydroxy-phenyl)-benzo[d]isoxazol-6-ol (inhibitor); R,R-THC (agonist); 2-(4-Hydroxy-phenyl)-7-propyl-benzooxazol-5-ol (inhibitor); 1,8-Dichloro-6-(4-hydroxy-phenyl)-naphthalen-2-ol (inhibitor); 6-Chloro-2-(4-hydroxy-phenyl)-benzooxazol-5-ol (inhibitor); 2-(4-Hydroxy-phenyl)-7-methoxy-benzooxazol-5-ol (inhibitor); 8-n-undecylnaringenin (inhibitor); 7-Chloro-2-(4-hydroxy-phenyl)-benzofuran-5-ol (inhibitor); BROUSSONIN A (inhibitor); 4-[1,2-bis(4-hydroxyphenyl)hex-1-enyl]phenol (inhibitor); 7-Ethyl-2-(4-hydroxy-phenyl)-benzooxazol-5-ol (inhibitor); WAY200070 (inhibitor); 6-(4-Hydroxy-phenyl)-naphthalen-2-ol (inhibitor); 2-(4-Hydroxy-phenyl)-7-phenyl-benzooxazol-5-ol (inhibitor); 6-(4-Hydroxy-phenyl)-1-methyl-naphthalen-2-ol (inhibitor); 8-methylnaringenin (inhibitor); 3-(4-Hydroxy-phenyl)-benzo[d]isoxazol-5-ol (inhibitor); 2-(3-Chloro-4-hydroxy-phenyl)-benzooxazol-6-ol (inhibitor); 8-Chloro-6-(4-hydroxy-phenyl)-naphthalen-2-ol (inhibitor); 4-Benzo[d]isoxazol-3-yl-benzene-1,3-diol (inhibitor); 2-(4-Hydroxy-phenyl)-benzooxazol-6-ol (inhibitor); 7-(4-Hydroxy-phenyl)-naphthalen-2-ol (inhibitor); 8-(3-methylbutyl)naringenin (inhibitor); 4,7-dimethyl-6H-benzo[c]chromene-3,8-diol (inhibitor); 2-(3-Fluoro-4-hydroxy-phenyl)-benzooxazol-5-ol (inhibitor); 3'-Methoxy-4'Hydroxyclomiphene (inhibitor); 2-(3-Fluoro-4-hydroxy-phenyl)-benzooxazol-6-ol (inhibitor); 3-(4-Hydroxy-phenyl)-benzo[d]isoxazol-6-ol (inhibitor)
Investigative: Trans-hydroxytamoxifen (antagonist); 3,8-dihydroxy-4-methyl-6H-benzo[c]chromen-6-one (inhibitor); 2-(4-Hydroxy-phenyl)-7-methyl-benzofuran-5-ol (inhibitor); 4-(6-Hydroxy-benzooxazol-2-yl)-benzene-1,2-diol (inhibitor); 6-(2-Fluoro-4-hydroxy-phenyl)-naphthalen-2-ol (inhibitor); 8-benzylnaringenin (inhibitor); 2-(3-Butoxy-4-hydroxy-phenyl)-benzooxazol-6-ol (inhibitor); 8-Fluoro-6-(4-hydroxy-phenyl)-naphthalen-2-ol (inhibitor); 2-Naphthalen-1-yl-benzooxazol-6-ol (inhibitor); 6-(4-Hydroxy-phenyl)-1-nitro-naphthalen-2-ol (inhibitor); 4,6,6,7-tetramethyl-6H-benzo[c]chromene-3,8-diol (inhibitor); 3,8-dihydroxy-7-methyl-6H-benzo[c]chromen-6-one (inhibitor); 6-(3-Hydroxy-phenyl)-naphthalen-1-ol (inhibitor); 4-[1,2-bis(4-hydroxyphenyl)but-1-enyl]phenol (inhibitor); 4-(2-phenyl-1H-benzo[d]imidazol-1-yl)phenol (inhibitor); 5-Bromo-2-(4-hydroxy-phenyl)-quinolin-6-ol (inhibitor); 8-n-heptylnaringenin (inhibitor); 4-(2-phenyl-1H-indol-3-yl)phenol (inhibitor); 2-(3-Chloro-4-hydroxy-phenyl)-benzooxazol-5-ol (inhibitor); 6-(3-Chloro-4-hydroxy-phenyl)-naphthalen-2-ol (inhibitor); 7-Bromo-2-(4-hydroxy-phenyl)-benzofuran-5-ol (inhibitor); 4-Naphthalen-2-yl-phenol (inhibitor); 2-(4-Hydroxy-phenyl)-4-methoxy-quinolin-6-ol (inhibitor); 8-n-pentylnaringenin (inhibitor); 6-(4-Hydroxy-phenyl)-1-methoxy-naphthalen-2-ol (inhibitor); 6-(3,5-Difluoro-4-hydroxy-phenyl)-naphthalen-2-ol (inhibitor); 2-(4-Hydroxy-phenyl)-benzooxazol-5-ol (inhibitor); 4',5,7-trihydroxy-6,8-dimethylisoflavone (inhibitor); 2-phenyl-1,2'-spirobi[1H-indene]-5'-ol (inhibitor); 4,6,7-trimethyl-6H-benzo[c]chromene-3,8-diol (inhibitor); 4,6,7,10-tetramethyl-6H-benzo[c]chromene-3,8-diol (inhibitor); ZK-164015 (inhibitor); 6-(4-Hydroxy-2-methoxy-phenyl)-naphthalen-2-ol (inhibitor); 2,3-diphenyl-1H-indole (inhibitor); 4-(5-Hydroxy-benzooxazol-2-yl)-benzene-1,3-diol (inhibitor); Doxorubicin-Formaldehyde Conjugate (inhibitor); 7-Ethynyl-2-(4-hydroxy-phenyl)-benzooxazol-5-ol (inhibitor); 3-(6-Hydroxy-benzooxazol-2-yl)-benzene-1,2-diol (inhibitor); 1-Bromo-6-(4-hydroxy-phenyl)-naphthalen-2-ol (inhibitor); 4,6,10-trimethyl-6H-benzo[c]chromene-3,8-diol (inhibitor); 7-Phenyl-naphthalen-2-ol (inhibitor); 3-hydroxy-8,10-dimethyl-6H-benzo[c]chromen-6-one (inhibitor); 2-(5-Hydroxy-naphthalen-1-yl)-benzooxazol-6-ol (inhibitor); 4-(3-(4-hydroxyphenyl)-1H-indol-2-yl)phenol (inhibitor); 6-Phenyl-naphthalen-2-ol (inhibitor); 6-(2,6-Difluoro-4-hydroxy-phenyl)-naphthalen-2-ol (inhibitor); 2-(2-Chloro-4-hydroxy-phenyl)-benzooxazol-5-ol (inhibitor); 6-(4-Hydroxy-phenyl)-1-phenyl-naphthalen-2-ol (inhibitor); 8-n-propylnaringenin (inhibitor); 3-(5-Hydroxy-benzooxazol-2-yl)-benzene-1,2-diol (inhibitor); 2-(4-Hydroxy-naphthalen-1-yl)-benzooxazol-6-ol (inhibitor); EFFUSOL (inhibitor); 8-n-nonylnaringenin (inhibitor); 2-(4-hydroxyphenyl)-1,2'-spirobi[1H-indene]-5-ol (inhibitor); 6-(3-Fluoro-4-hydroxy-phenyl)-naphthalen-2-ol (inhibitor); 6-(2,5-Difluoro-4-hydroxy-phenyl)-naphthalen-2-ol (inhibitor); 8-(2-methylpropyl)naringenin (inhibitor); WAY-169916 (inhibitor); 2-(6-Hydroxy-naphthalen-1-yl)-benzooxazol-6-ol (inhibitor); 2-(4-Hydroxy-phenyl)-7-vinyl-benzooxazol-5-ol (inhibitor)
Investigative: 1,2-Bis-(4-hydroxy-phenyl)-3H-inden-5-ol (inhibitor); 1-Fluoro-6-(4-hydroxy-phenyl)-naphthalen-2-ol (inhibitor); 7-(3-Hydroxy-phenyl)-naphthalen-2-ol (inhibitor); 4-Chloro-2-(4-hydroxy-phenyl)-quinolin-6-ol (inhibitor); 4-Bromo-2-(4-hydroxy-phenyl)-quinolin-6-ol (inhibitor); 4-Ethynyl-2-(4-hydroxy-phenyl)-quinolin-6-ol (inhibitor); 4-Ethyl-2-(4-hydroxy-phenyl)-quinolin-6-ol (inhibitor); 6-(4-Hydroxy-phenyl)-naphthalen-1-ol (inhibitor); 2-(4-Hydroxy-phenyl)-4-vinyl-quinolin-6-ol (inhibitor); SOPHORAFLAVANONE B (inhibitor); Geldanamycin-estradiol hybrid (inhibitor); CP-409069 (inhibitor); CP-394531 (inhibitor); 6-(3-Hydroxy-phenyl)-naphthalen-2-ol (inhibitor); daidzein (inhibitor)

Function: Nuclear hormone receptor. The steroid hormones and their receptors are involved in the regulation of eukaryotic gene expression and affect cellular proliferation and differentiation in target tissues. Ligand-dependent nuclear transactivation involves either direct homodimer binding to a palindromic estrogen response element (ERE) sequence or association with other DNA-binding transcription factors, such as AP-1/c-Jun, c-Fos, ATF-2, Sp1 and Sp3, to mediate ERE-independent signaling. Ligand binding induces a conformational change allowing subsequent or combinatorial association with multiprotein coactivator complexes through LXXLL motifs of their respective components. Mutual transrepression occurs between the estrogen receptor (ER) and NF-kappa-B in a cell-type specific manner. Decreases NF-kappa-B DNA-binding activity and inhibits NF-kappa-B-mediated transcription from the IL6 promoter and displace RELA/p65 and associated coregulators from the promoter. Recruited to the NF-kappa-B response element of the CCL2 and IL8 promoters and can displace CREBBP. Present with NF-kappa-B components RELA/p65 and NFKB1/p50 on ERE sequences. Can also act synergistically with NF-kappa-B to activate transcription involving respective recruitment adjacent response elements; the function involves CREBBP. Can activate the transcriptional activity of TFF1. Also mediates membrane-initiated estrogen signaling involving various kinase cascades. Isoform 3 is involved in activation of NOS3 and endothelial nitric oxide production. Isoforms lacking one or several functional domains are thought to modulate transcriptional activity by competitive ligand or DNA binding and/or heterodimerization with the full-length receptor. Essential for MTA1-mediated transcriptional regulation of BRCA1 and BCAS3. Isoform 3 can bind to ERE and inhibit isoform 1.
Class: Nuclear hormone receptor
Synonyms: Nuclear receptor subfamily 3 group A member 1; NR3A1; Estradiol receptor; ESR; ER-alpha; ER
Gene: ESR1
Target: Estrogen receptor (ESR)
